# HNF4A (hepatocyte nuclear factor 4 alpha)

Organism: Homo sapiens
Source: ChEA3 tissue library, cervix
Content: genes co-expressed with the factor in samples of this tissue

Co-expressed genes (300):
RIMKLBP1 SLC36A3 CDH7 CNGB1 KLHL30 GPM6B RP11-266L9.1 MTX1LP PAX5 KCNT1 PDILT RP11-475E11.9 ABC13-48559800H2.1 DOK2 RNF5P1 RP11-638L3.4 HMGN1P16 DNAJB5P1 MYADML TRIM67 GNG3 ZNF683 CT45A9 ATP5MC2P4 BCLAF1P2
OR2A2 RP11-788M5.3 CT45A8 HABP2 RPSAP6 ITPRIPL1 KRT18P36 RP1-203P18.1 CBX3P9 GRIA4 GAPDHP68 RP4-569D19.5 FOXJ1 RP11-350G24.2 ADRB1 GNRHR2P1 ANKS4B ARHGAP44 HTATSF1P1 CD3G RP11-820K3.2 RPS2P45 RP11-1021N1.1 PAK5 MS4A10
HMGB3P24 GSG1L GLRA1 CTD-2062F14.2 AC005086.2 IRX2 ZC2HC1C RP5-928E24.4 NUDT4B NUDT4P2 AC091493.1 RPL7AP66 MS4A4E CTD-2521M24.13 F8A2 MIR9-1HG ZNF385D SHROOM1 MYO3B SIX3 CALHM1 ASPRV1 AC002310.17 NOVA2 CELF5
KLK2 AC008686.1 USP27X KLHDC1 GLDN RPS3AP46 SPMIP5 LLNLF-187D8.1 PMF1-BGLAP GCM1 USF1 TPI1P1 PPIL6 DCLRE1C RP11-484L7.1 ITGAD SLC26A4 LRRC4C KLHL34 TBR1 BTBD7P1 AC083899.1 ADAM5 OPRK1 SLC25A48
FAM124A RP11-325O24.5 ZNF792 SARDH RP11-29H23.5 GDF5 KCNMB4 ENPP1 GPR35 ZNF66 NIFKP4 AFMID FAM234B ELAVL3 SPATA4 UBTFL11 EMCN RP11-717K11.2 TCEANC SERAC1 ZNF333 DPP6 NKX3-1 GSDMA CACNA1E
MUC17 POU2F3 RP11-483G21.3 IPO8P1 ASGR1 CCL26 ANKRD13D RND1 RHD ZSWIM1 ADAMTS18 PPIAL4G FBXL17 SYCE1L FOXP2 LRRC37A DNAH2 AC000367.1 DAW1 SHANK1 MED15P9 RND2 NOVA1 CELF4 CDKL1
WBP2NL ABC7-42418200C9.1 IL1RAPL1 RP11-362F19.2 SH3GL3 SLC22A2 HMGN1P14 AMER3 PPARA PDE11A FKBP9P1 U2AF1L4 ZNF483 NOG SCRG1 MIGA1 ZNF570 CPEB1 PSG2 NEUROD1 CTD-3105H18.18 CTD-2165H16.3 AP1M1 ZNF284 ZNF688
KLK7 CDH4 SLCO1A2 RP11-451G4.2 RP11-154D6.2 GPLD1 MOGAT3 CEBPZOS ICA1L CACNA1D GNPTAB PRR15L ZNF514 SUMO4 SHOX SYCP3 FOXB1 CACNA1A DHRS1 KB-1980E6.2 FAM76A HNF1B LRRC19 AC013470.6 RP11-288C17.1
NEK5 FAM110D LYPD4 ZNF286B BROX MEMO1 RAB12 RIPPLY3 SFI1 LMO3 PCSK6 LIN52 CT55 POPDC2 TNNC1 STK31 AC074141.3 RBM43 SLC60A2P1 GPR83 CTC1 HSD17B7P2 CCNDBP1 SLC25A42 BAG4
RP11-349N19.2 RP5-994D16.11 FGF8 RP1-34L19.1 SRGAP2B DPF3 TFAP4 BTN3A2 AC004386.4 CNDP1 ODAD3 MAST3 RP11-345J4.3 KICS2 VAMP2 C9orf78 DAPL1 MAPRE2 RP11-354K4.1 CRPPA GBP1P1 RP11-24B13.2 GON4L SCUBE1 FAM27E3
TTLL5 ZNF280B CFAP157 EMX2 SLC15A1 ZSCAN4 TSPOAP1 KBTBD7 ERBB3 MORN3 METTL16 MSX1 H2BC26 SGSM1 TRIM72 TIPE1 MMACHC DPY19L1P1 PIGX SLC35G5 TLCD2 MASP2 PPM1N UBE2D4 RBM20
NEK8 KXD1 ZNF578 RP11-628J14.1 RNASEH1 RBM23 RNF122 SLC4A1 STAG2 ADCY9 FAM149A MDGA2 RSRC1 ATP8A2 VWA5B1 FGD5P1 IBA57 KLLN PCNX2 PODNL1 RBBP5 SLITRK4 FAM216A AICDA ALG14
